# negative regulation of canonical Wnt signaling pathway

Organism: Mus musculus
Source: miEAA, miRPathDB GO Biological process mature

microRNAs (2):
mmu-miR-291a-5p, mmu-miR-291b-5p
